Organism: Homo sapiens
Source: Harmonizome dataset GeneRIF Biological Term Annotations
Set type: biological term
Association: gene-biological term associations from literature-supported statements describing functions of genes
Measurement: association by literature curation

Genes (15):
ACO1 ACTN4 ATM CDC42BPA HFE HGS HSPA8 MIR210 MYO5A SH3BP4 SLC11A2 TF TFR2 TFRC TRIM3

Gene list: tfr
